Organism: Danio rerio
Source: ZFIN single-gene phenotypes, by affected structure or process
Aspect: zebrafish anatomy

Genes whose perturbation gives this phenotype (6):
- atg13 (ATG13 autophagy related 13 homolog (S. cerevisiae)): (movement quality) atg13<fci500/fci500> ZDB-PUB-211029-5
- cactin (cactin): (decreased size) WT + MO1-cactin ZDB-PUB-100330-40
- fosab (Fos proto-oncogene, AP-1 transcription factor subunit b): (decreased size) gz7Tg + CRISPR1-fosab + CRISPR2-fosab ZDB-PUB-230904-62; (decreased size) gz7Tg + MO2-fosab ZDB-PUB-230904-62
- olfm2a (olfactomedin 2a): (mislocalised posteriorly) WT + MO2-olfm2a ZDB-PUB-071129-2
- pitx2 (paired-like homeodomain 2): (malformed) WT + MO4-pitx2 ZDB-PUB-120207-8
- smarca4a (SWI/SNF related BAF chromatin remodeling complex subunit ATPase 4a): (open) smarca4a<a8/a8> ZDB-PUB-230427-57; (elongated) smarca4a<a8/a8> ZDB-PUB-230427-57

Phenotype: oral cavity
Space within the oral region.
Identifier: ZFA:0001027
Synonyms: buccal cavity; buccal chamber
Parent terms: is a anatomical space; part of oral region
